Organism: Homo sapiens
Source: miEAA, miRPathDB GO Biological process mature

microRNAs (1):
hsa-miR-365a-3p

microRNA set: positive regulation of apoptotic DNA fragmentation
